# KERACYANIN CATION

Organism: Homo sapiens
Source: Harmonizome dataset DGIdb Drug Targets 2026
Set type: drug
Association: protein-drug associations by data aggregation and curation
Measurement: association by data aggregation

Genes (7):
- BAK1 (BCL2 antagonist/killer 1)
- BCL2L11 (BCL2 like 11)
- MAPK13 (mitogen-activated protein kinase 13)
- MAPK12 (mitogen-activated protein kinase 12)
- MAPK11 (mitogen-activated protein kinase 11)
- BAX (BCL2 associated X, apoptosis regulator)
- MAPK14 (mitogen-activated protein kinase 14)

Link: https://dgidb.org/results?searchType=drug&searchTerms=KERACYANIN CATION
